Organism: Homo sapiens
Source: ChEA3 tissue library, heart
Content: genes co-expressed with the factor in samples of this tissue

Co-expressed genes (300):
MAP3K14, IL6R, CX3CL1, MOB3C, IRF7, OASL, APOL3, GBP2, ETS2, NLRC5, MX2, CXCL2, ICOSLG, SECTM1, IFIT3, KLF10, APOL2, PARP9, NFKBIA, PITPNM2, IRF9, POU6F1, ZFP36, BCL3, APOL1,
SERPINB1, CD55, ITPRIP, LONRF3, FBXO31, SERTAD1, HIVEP3, ADAMTS4, HLA-E, SIRT2, OAS3, IL15RA, TAP1, GIMAP5, CYTH1, RNF122, SOCS3, CCL8, MAP3K3, IFI35, LYPD5, OAS2, NDRG1, THBD, LRG1,
TAPBP, IFIH1, SUSD6, PLA2G4C, CA13, BAG3, RFX2, PRXL2C, SLC8B1, PARP14, SLAMF1, DGKD, IL15, SELE, ANXA11, PARVB, BMAL1, ADGRG1, CXCL11, CSF3, HIVEP2, PTGER4, CRISPLD2, SLC12A7, ZNF394,
URGCP, TBC1D30, KIF1C, PGPEP1, FLT3LG, MAP3K6, WDR45, TNXB, FES, GALNT16, CSRNP1, PLPP3, PIM3, CXCL10, STX8, NFKB2, SAMD8, LCP2, RALGDS, TRIP10, KLC1, KLHL21, P2RY2, PPP1R15A, YBX3,
CD74, MOCS1, SLC43A3, BIRC3, SBNO2, SLC35F6, BATF3, NR1D1, AIFM2, BCL6, PARP12, NFKB1, GZMB, MAPKAPK2, MKNK2, MYO1F, SLC15A3, CCL5, EPAS1, SP100, CEACAM1, N4BP2L1, ARHGAP25, FLCN, TNFRSF6B,
INPP5D, CYP4V2, SH2B3, TNFRSF4, NPLOC4, CASP4, SMIM12, USHBP1, TRIM69, FOSL2, CMPK2, ABCG1, CNNM4, RHBDF2, FUT1, RRP12, PDE12, PTPRM, GALNT18, CCL2, ARHGEF37, ARC, ICAM1, USE1, ELF1,
HLA-DRB1, TMEM140, DNAJA3, STARD8, EZH1, PDE4A, GAS7, JMJD6, RIN3, IL33R, TAPBPL, MAP2K3, TINAGL1, GSN, HOOK2, IFI44, RILPL1, INPP5K, SRXN1, DAPK2, SMARCA2, MEF2D, TNS2, MPRIP, HMOX2,
TMEM255B, MCL1, CCL4, IPO13, HLA-DPA1, FEM1A, CGAS, A2M, DOP1B, DTX1, MAFF, CDC42EP4, KALRN, IL3RA, MARCHF2, CXCL3, C1orf167, BCL2L2, CD274, SLFN11, GIMAP7, IFNGR1, SLC25A28, PPP1R12C, PLAAT4,
VIT, SPG7, NEURL3, IL12RB1, CPNE8, UBE2D4, LRRN4CL, CD7, SGMS2, PLXDC1, IZUMO1, PNPO, HLA-DMA, ARHGAP27, SLC27A1, VAV1, RFTN1, AGT, SPARCL1, MEFV, ME3, HLA-A, CRACR2A, STEAP4, MYO18A,
STOM, TEP1, CCDC159, CPQ, ACADVL, SGSM1, CPT1A, PLA2G5, CRCP, DLL1, SAMD4A, PYHIN1, VSIR, LHFPL6, EBF1, HLA-DRA, TPO, HSPA1B, NFE2L1, GIMAP6, KLHL36, KLF4, ALS2CL, ESYT2, MBNL2,
DIPK2B, CIITA, ELL, ZZEF1, DOCK3, MFSD6, FXR2, FAM120A, CH25H, PDE2A, OPTN, TINF2, BTN3A2, GUCD1, SNX19, CSGALNACT1, INPP1, CEP112, ADRB1, WDR37, DBNDD2, NFIC, PDLIM3, NUB1, GFOD1,
TSPYL2, PITPNC1, ANKH, RPL3L, ZNFX1, GRB10, MAFK, VSTM4, CEACAM19, BEST1, LAIR1, CALCOCO2, TSHZ1, SEMA3B, MGLL, NPAS2, TNFSF12, HLA-B, RPS6KL1, NR1H2, DOCK6, GPR157, HSCB, STOML1, GRK5

Transcription factor: IRF1 (interferon regulatory factor 1)
